IL4-mediated signaling events
Rattus norvegicus, NCI-Nature Pathway Interaction Database, Enrichment Map gene sets

Note: members projected from human orthologs

Genes (55):
Aicda Akt1 Alox15 Arg1 Bcl2l1 Bcl6 Cbl Ccl11 Ccl17 Cd40lg Cebpb Col1a1 Col1a2 Dok2 Egr2 Ets1 Fcer2 Fes Grb2 Hmga1 Il10 Il13ra1 Il13ra2 Il2rg Il4
Il4r Il5 Inpp5d Irf4 Irs1 Irs2 Jak1 Jak2 Jak3 Lta Mapk14 Mtor Mybl1 Oprm1 Pigr Pik3r1 Ptpn6 Retnlg Selp Shc1 Socs1 Socs3 Socs5 Sp1 Spi1
Stat5a Stat5b Stat6 Tff3 Thy1
